positive regulation of autophagy of mitochondrion (GO:1903599)
Mus musculus, miEAA, GO Annotations indirect mature

microRNAs (40):
mmu-miR-1b-5p mmu-miR-5125 mmu-miR-297b-3p mmu-miR-1198-5p mmu-miR-129-5p mmu-miR-199a-5p mmu-miR-466c-3p mmu-miR-144-3p mmu-miR-466p-5p mmu-miR-184-3p mmu-miR-466p-3p mmu-miR-1187 mmu-miR-221-3p mmu-miR-466d-5p mmu-miR-466n-5p mmu-miR-883a-5p mmu-miR-466e-5p mmu-miR-210-5p mmu-miR-511-3p mmu-miR-31-5p mmu-miR-210-3p mmu-miR-466d-3p mmu-miR-466i-5p mmu-miR-106a-5p mmu-miR-466b-3p
mmu-miR-467g mmu-miR-5101 mmu-miR-466k mmu-miR-466l-5p mmu-miR-107-3p mmu-miR-466m-3p mmu-miR-101b-3p mmu-miR-1943-5p mmu-miR-466a-3p mmu-miR-17-3p mmu-miR-101a-3p mmu-miR-466e-3p mmu-miR-466o-3p mmu-miR-466a-5p mmu-miR-20b-5p
